microRNA set: RIPK1
Species: Homo sapiens
Database: miEAA, NPInter mature

microRNAs (5):
- hsa-miR-421
- hsa-miR-4310
- hsa-miR-515-3p
- hsa-miR-544b
- hsa-miR-764
